# 18637760-SuppTable3

Organism: Homo sapiens
Source: Harmonizome dataset GeneSigDB Published Gene Signatures
Set type: PubMedID
Association: gene-PubMedID associations by PubMedID of publication reporting gene signature
Measurement: association by data aggregation

Genes (37):
F3 LHX9 SIM1 SHOX2 COL11A1 COL18A1 SCN9A ZIC1 FAM162B PTGS1 CADM1 KCNN2 SSTR1 MMP3 S100A4 ASB5 MAB21L1 MAMDC2 TBX5 MKX ADGRG6 FAM167A XIST ANO4 FLT1
CXCL1 DSG2 EPB41L3 FOXF1 SPHKAP PAX3 STXBP6 SLC38A1 ACTC1 CELF2 ALDH1A1 STMN2

Study: PMID:18637760
Link: http://genesigdb.org/genesigdb/signaturedetail.jsp?signatureId=18637760-SuppTable3
